Set: spinal cord oligodendrocyte cell differentiation
Species: Danio rerio
Database: FishEnrichr library Phenotype GeneRIF Predicted zscore
Set type: genes predicted for the term from their co-expression with genes already linked to it

Genes (90):
gdf3, kri1, id1, fgfr1a, chd7, vangl2, snu13b, ctnna1, gspt1l, dtl, tbxta, racgap1, smo, sae1, gar1, uhrf1, pnn, brca2, elavl1a, itga6b, cdt1, ttk, tp53, cemip2, abcc6a,
bms1, shhb, tbx16, dhx16, dlx3b, ezh2, apela, ncapd2, entpd5a, cyp26a1, esco2, ccnd1, hdac1, aurka, ddx39ab, nucleolin, ajuba, nipblb, fbl, sass6, mgp, ddx27, wnt5b, cd2ap, cdc25b,
dkc1, smarca4a, slc43a1a, shha, fzd7b, hells, cdx4, pou5f3, ahctf1, egf, plk1, jmjd6, pard6gb, mespbb, pwp2h, mtrex, snai1a, ctcf, rab8a, top2a, aspm, arf1, prmt6, ncaph, cyp11a1.1,
ptmab, hcfc1a, ror2, ssrp1a, dvl2, wdr43, rac1a, rrm2, epcam, her7, polr1d, hmmr, cdh1, nusap1, rasl11b
